Gene set: steroid metabolic process
Species: Homo sapiens
Database: Harmonizome dataset GO Biological Process Annotations 2023
Description: The chemical reactions and pathways involving steroids, compounds with a 1,2,cyclopentanoperhydrophenanthrene nucleus. (Gene Ontology, GO_0008202)
Link: http://amigo.geneontology.org/amigo/term/GO_0008202
Set type: biological process
Association: gene-biological process associations from curated gene annotations
Measurement: association by literature curation

Genes (93):
ABCB11, ACAA1, AKR1C1, AKR1C2, AKR1C3, AKR1C4, AMACR, ARV1, BAAT, BDH1, CBR1, CEL, CYP11A1, CYP11B1, CYP11B2, CYP17A1, CYP19A1, CYP1A1, CYP1A2, CYP1B1, CYP21A2, CYP24A1, CYP26A1, CYP26B1, CYP26C1,
CYP27A1, CYP27B1, CYP2A6, CYP2B6, CYP2C19, CYP2C8, CYP2C9, CYP2D7, CYP2E1, CYP2R1, CYP39A1, CYP3A4, CYP3A43, CYP3A5, CYP3A7, CYP46A1, CYP4V2, CYP51A1, CYP7A1, CYP7B1, CYP8B1, DHCR24, DHRS11, DHRS4, DHRS9,
FDFT1, FDXR, GBA2, GUCY2C, HSD11B1, HSD11B2, HSD17B1, HSD17B10, HSD17B14, HSD17B2, HSD17B3, HSD17B6, HSD3B1, HSD3B2, LGMN, LRP2, LSS, MSMO1, NPC1, NR1I2, PIAS4, PRLR, RDH16, RDH5, RDH8,
SCP2, SDR9C7, SLC22A24, SRD5A1, SRD5A2, STARD3, STS, SULT1E1, SULT2A1, SULT2B1, TSPO, UGT1A10, UGT1A8, UGT2A1, UGT2A2, UGT2B15, UGT2B17, UGT2B28
